Organism: Macaca mulatta
Source: Gene Ontology annotations
Aspect: biological process
Evidence codes: IEA electronic annotation

Genes annotated directly (2):
- PLA2G2F (phospholipase A2 group IIF): involved in, IEA
- SERAC1 (serine active site containing 1): involved in, IEA

GO term: phosphatidylglycerol acyl-chain remodeling
Remodeling the acyl chains of phosphatidylglycerol, through sequential deacylation and re-acylation reactions, to generate phosphatidylglycerol containing different types of fatty acid acyl chains.
Identifier: GO:0036148
Synonyms: phosphatidylglycerol acyl-chain remodelling
Parent terms: is a phosphatidylglycerol metabolic process
